GO term: sterol metabolic process
Species: Gallus gallus
Database: Gene Ontology annotations
Description: The chemical reactions and pathways involving sterols, steroids with one or more hydroxyl groups and a hydrocarbon side-chain in the molecule.
Identifier: GO:0016125
Synonyms: sterol metabolism
Parent terms: is a steroid metabolic process
Child terms with annotated genes: cholesterol metabolic process (44); sterol biosynthetic process (17); sterol catabolic process (3); zymosterol metabolic process (9)
Aspect: biological process
Evidence codes: IEA electronic annotation

Genes annotated directly: involved in, IEA (5):
AADAC ARV1 CYP7A1 LOC107050229 MVK

Further genes annotated to more specific terms (41):
CH25H, LOC427775, GBA2, APOB, NSDHL, APOA5, LBR, ABCA5, CLN6, CETP, TSKU, SCAP, SQLE, DHCR7, APOA1, MSMO1, CYP27A1, LCAT, CYP24A1, CYP27C1, CLN8, STAR, HMGCS1, APOF, SREBF1,
LMBR1, FDPS, CYP11A1, ABCG1, HSD17B7, SC5D, CYP46A1, INSIG2, LIPE, DHCR24, ANGPTL3, FDFT1, ABCA1, PMVK, APOA4, INSIG1
